microcephaly-thin corpus callosum-intellectual disability syndrome
Homo sapiens, GenCC gene-disease validity submissions

Identifier: MONDO:0014273

Genes (1):
- TAF2 (TATA-box binding protein associated factor 2): moderate (autosomal recessive, Ambry Genetics); strong (autosomal recessive, Labcorp Genetics (formerly Invitae)) PMID:21937992 PMID:24084144; supportive (autosomal recessive, Orphanet) PMID:24084144; strong (autosomal recessive, PanelApp Australia) PMID:21937992 PMID:22633631; 1 more
